Organism: Homo sapiens
Source: Enrichr library ARCHS4 IDG Coexp
Set type: genes whose expression correlates most with the named gene across public RNA-seq samples
Resource: http://amp.pharm.mssm.edu/archs4

Genes (299):
ABCE1, AC093850.1, ACTL6A, ACTL8, ADSL, AK6, AL022067.1, ALKBH2, AMD1, APEX1, AURKA, BCCIP, BCL2L10, BIRC5, BOD1, BRIX1, BTG4, BUB1B, BUB3, C11orf58, C1orf35, CACYBP, CATSPER2P1, CCDC59, CCDC77,
CCNB1, CCT2, CCT3, CCT4, CCT5, CCT6A, CCT8, CDC123, CDC6, CDCA2, CDK7, CEBPZ, CENPU, CEP57, CFAP58, CHEK1, CKS1B, CLSPN, CNBP, COA4, COPS3, COX16, CSE1L, DCAF13, DCUN1D5,
DDIAS, DDX10, DDX18, DDX21, DDX46, DKC1, DLG3, DLGAP5, DMRTB1, DNAJA1, DNAJC2, DNAJC8, DNAJC9, DNMT1, DNTTIP2, DPH6, DPM1, DPPA3, DPPA3P2, DRG1, DSN1, EBLN1, EEF1E1, EIF1AX, EIF2B3,
EIF2S1, EIF3E, EIF3H, EIF3M, ESCO2, ESF1, EXO1, EXOSC3, EXOSC8, EXOSC9, EZHIP, FARSB, G3BP1, GART, GEMIN5, GINS2, GMNN, GPATCH4, GRPEL1, GTF2A2, GTF2B, GTPBP4, GTPBP8, H1-8, H2AZ1,
HAT1, HAUS6, HEATR1, HENMT1, HMMR, HNRNPA1P28, HNRNPA1P8, HNRNPF, HNRNPLL, HNRNPR, HPF1, HPRT1, HSP90AB1, HSPD1, HSPE1, ILF2, KIF18A, KIF23, KIF4A, KPNA7, KRT8P39, LARP4, LDHB, LSM3, LSM5,
LTV1, LYAR, MAD2L1, MAGOH, MAGOHB, MAK16, MAP7D3, MBTD1, MCM10, MCM3, MCM6, MED4, MELK, METAP2, METTL5, MFHAS1, MIER1, MIS18A, MND1, MOS, MPHOSPH10, MPHOSPH6, MRE11, MRPL13, MRPL3,
MRPL39, MRPL47, MRPL50, MRPS10, MRPS17, MRPS23, MSH2, MTHFD2, NAA15, NAE1, NCAPD2P1, NCAPG, NDC1, NDUFAF4, NDUFAF4P1, NIFK, NIP7, NME1, NOC3L, NOL10, NOLC1, NOP16, NOP58, NRBF2, NUDT5,
NUP37, NUP88, OOEP, OOSP2, ORC5, OTUD4, PA2G4, PAFAH2, PAK1IP1, PARPBP, PCNA, PCP4L1, PDCL3, PINX1, POLA1, POLR2D, POP5, PPID, PPIL1, PRPF40A, PSMA2, PSMA3, PSMA4, PSMB1, PSMB2,
PSMD12, PSMD14, PSMG1, PTGES3, PTTG1, PUM3, PUS7, PWP1, RAN, RBBP8, RBMX2, RNASEH1, RNASEH2A, RNF34, RP1-102E24.6, RP1-281H8.3, RP1-317E23.6, RP11-201K10.3, RP11-341D18.2, RP3-454G6.2, RPF1, RPF2, RPL26L1, RPL39P26, RPL5,
RPP40, RRN3P2, RRP15, RSL1D1, RTRAF, SASS6, SCML2, SEH1L, SF3A3, SGO1, SHQ1, SKA3, SKP2, SLC25A5, SMC3, SMC4, SMC6, SNRPA1, SNRPD1, SNRPD3, SNRPE, SNRPF, SNRPG, SNU13, SOHLH2,
SPAG1, SPDL1, SRSF10, SRSF3, SRSF7, SSB, SSBP1, SUMO2, SUPT16H, SYNCRIP, TAF4B, TAF9, TBCAP3, TCP1, THUMPD3, TIMCC, TIMM17A, TIMM23, TIMM8A, TIPIN, TMEM11, TMEM69, TOMM5, TRIM60, TRIM77,
TRMT10C, TSN, TSR1, TTF2, TUBB8P7, TUBB8P8, UBE2T, UHRF1, UTP11, UTP6, VDAC2, VRK1, WDHD1, WDR12, WDR43, WDR76, WEE2, XRCC6, YPEL5, ZAR1L, ZC3H15, ZNF215, ZNF840P, ZWINT

Gene list: RIOK1 IDG kinase ARCHS4 coexpression
